Organism: Homo sapiens
Source: miEAA, miRTarBase mature

microRNAs (36):
hsa-miR-940 hsa-miR-4751 hsa-miR-128-1-5p hsa-miR-6817-3p hsa-miR-6893-5p hsa-miR-6846-5p hsa-miR-5088-3p hsa-miR-4768-5p hsa-miR-6848-5p hsa-miR-4697-5p hsa-miR-6756-3p hsa-miR-4505 hsa-miR-128-2-5p hsa-miR-1237-5p hsa-miR-637 hsa-miR-4731-5p hsa-miR-4692 hsa-miR-7160-5p hsa-miR-6724-5p hsa-miR-3127-3p hsa-miR-6833-3p hsa-miR-7110-3p hsa-miR-942-5p hsa-miR-296-5p hsa-miR-6877-5p
hsa-miR-4753-5p hsa-miR-1224-5p hsa-miR-5004-5p hsa-miR-6808-5p hsa-miR-6873-3p hsa-miR-4488 hsa-miR-4514 hsa-miR-6773-5p hsa-miR-4684-5p hsa-miR-5787 hsa-miR-4690-5p

microRNA set: ACVRL1
